Transcription factor: ZNF532 (zinc finger protein 532)
Species: Homo sapiens
Database: DoRothEA, low-confidence levels D and E
Confidence scale: A (highest, curated) to E (lowest, predicted from motifs or co-expression)

Confidence E, positive mode of regulation (351):
ABCA3, ABI2, ADAM10, ADARB1, ADGRA3, AFAP1, AHI1, AHNAK, ALMS1, ANKFY1, ANKH, ANKRD40, ANKRD6, ANO6, ANTXR1, APBB1, APH1B, APLP2, ARHGAP21, ARHGEF10, ARHGEF17, ARHGEF9, ARMCX4, ASXL1, ATP5PO,
ATP8B2, B4GALNT1, BACE1, BBX, BICD1, BMPR1A, BNC2, BOD1L1, BPTF, BTN2A1, CACNA1C, CACNA2D1, CAMSAP2, CAPRIN2, CASP2, CAVIN1, CBLB, CCDC50, CCDC82, CCDC88A, CDC42BPA, CDK5RAP2, CELF2, CEP120, CEP126,
CEP164, CEP170, CEP68, CERS5, CFAP36, CHIC1, CHST10, CLASP1, CLASP2, CLCC1, CLIP4, CNTLN, COL16A1, COL5A2, COPS8, COX5A, CPLANE1, CREBBP, CRTC3, CTBP2, DCBLD2, DCHS1, DCLK2, DDHD2, DDX50,
DENND2B, DHX35, DHX38, DIP2C, DLG5, DMWD, DNAAF9, DNAJC10, DOCK1, DOCK7, DOP1A, DPY19L3, DROSHA, DST, DTX3, DVL3, DYNC2H1, DZIP1L, EFNA5, ENO2, EOGT, ERCC6L2, ERG, EVC, EXOSC10,
FAM120C, FAM204A, FAT4, FCHSD2, FER, FKBP7, FKTN, FMNL3, FNDC3A, FOXP1, FRMD6, FRS2, FTO, FYCO1, GABBR1, GARNL3, GARRE1, GLG1, GLI3, GOLGA6L4, GON4L, GPATCH8, GPR173, GPRASP2, HECTD2,
HFM1, HSPG2, HYDIN, ICA1L, IDS, IFT81, INO80, INPP5F, IPO9, ITGB8, JAM3, JAZF1, KANK2, KAT6B, KLF7, KLHL29, KLHL3, KLHL42, KRABD3, LAMB1, LARGE1, LAS1L, LAYN, LDLRAD2, LIMCH1,
LIX1L, LPCAT2, LRCH3, LRIG1, LRP6, LRRC49, MAP3K12, MAP3K3, MAP4, MAP4K5, MAP7D3, MAP9, MARK1, MARVELD1, MBD6, MCAM, MCM3AP, MDC1, MECP2, MED14, MEF2A, METTL16, MGA, MIB1, MIDEAS,
MPC2, MSI2, MSN, MTCL2, MTMR11, MTR, MVB12B, MYO5A, MYO9A, NAP1L3, NAV1, NAV2, NBPF12, NCOA1, NES, NHS, NHSL2, NKTR, NR2C2, NUP107, OSBPL5, PAK3, PARP11, PCDHB10, PCDHB12,
PCDHB13, PCDHB14, PCDHB15, PCDHB6, PCDHB7, PCDHGA4, PCDHGA5, PCDHGA6, PCDHGA9, PCDHGB2, PCDHGB6, PCDHGB7, PCDHGC3, PCNX2, PDE1B, PDS5B, PGBD1, PHC1, PHF2, PHLDB1, PIAS3, PIP4K2B, PKD1, PKD2, PLEKHG2,
PLEKHO1, PMP22, POLK, POT1, PPP1R12A, PPP3CB, PRDM11, PRDM5, PRDM6, PRKD1, PTBP2, PTPDC1, PTPN14, PTPRM, PTPRU, RAB11FIP2, RAB12, RAB34, RABGAP1, RAI1, RASA3, RASAL2, RBFOX2, RBMS1, RBMS2,
RBSN, RHBDF1, RIF1, RIMKLB, RPS6KC1, RRAGB, RTL8B, RTTN, RUFY2, RUNX1T1, RYK, S100A6, SACS, SCAF8, SCRN1, SEC22C, SENP6, SENP7, SEPTIN7, SETBP1, SETDB1, SKI, SLC12A4, SLC23A2, SLC26A10P,
SLC36A4, SMAD2, SMAD9, SMARCE1, SMG6, SMURF2, SNX29, SPAG9, SPIN1, SPTAN1, SSPN, STARD9, STAT5B, SUCLG1, SUN1, SV2A, SVIL, TAF1, TANC2, TCERG1, TCTN1, TEAD1, TIMP2, TMEM237, TMEM43,
TMEM67, TNRC6C, TOM1, TOR1AIP1, TRAF5, TRIB2, TRIO, TRPC1, TTC21B, TTC28, TTC8, TUB, TUBGCP3, UNG, USP13, USP19, USP24, UVRAG, VEZT, VPS13B, WDR17, WDR35, WNK1, WSB1, WWC2,
WWC3, XPO4, YEATS2, ZC2HC1A, ZC3HAV1L, ZCCHC14, ZCCHC18, ZDHHC17, ZEB1, ZMYND11, ZNF236, ZNF25, ZNF251, ZNF280D, ZNF300, ZNF333, ZNF354C, ZNF438, ZNF462, ZNF521, ZNF592, ZNF618, ZNF660, ZNF662, ZNF827,
ZSWIM5
